Organism: Mus musculus
Source: DoRothEA
Confidence scale: A (highest, curated) to E (lowest, predicted from motifs or co-expression)

Confidence C, negative mode of regulation (58):
- Abcc1 (ATP-binding cassette, sub-family C member 1)
- Acap3 (ArfGAP with coiled-coil, ankyrin repeat and PH domains 3)
- Actb (actin, beta)
- Ankrd11 (ankyrin repeat domain 11)
- Arhgef3 (Rho guanine nucleotide exchange factor 3)
- Bcl3 (B cell leukemia/lymphoma 3)
- Bcor (BCL6 interacting corepressor)
- Ccdc57 (coiled-coil domain containing 57)
- Cd83 (CD83 antigen)
- Cdkn1a (cyclin dependent kinase inhibitor 1A)
- Creb5 (cAMP responsive element binding protein 5)
- Csk (c-src tyrosine kinase)
- Cttn (cortactin)
- Cux1 (cut-like homeobox 1)
- Dlgap1 (DLG associated protein 1)
- Egln3 (egl-9 family hypoxia-inducible factor 3)
- Fkbp5 (FK506 binding protein 5)
- Flnb (filamin, beta)
- Gdf15 (growth differentiation factor 15)
- Gfod1 (glucose-fructose oxidoreductase domain containing 1)
- Gna12 (guanine nucleotide binding protein, alpha 12)
- Hes1 (hes family bHLH transcription factor 1)
- Id2 (inhibitor of DNA binding 2)
- Irf2bp2 (interferon regulatory factor 2 binding protein 2)
- Jmjd1c (jumonji domain containing 1C)
- Ldlr (low density lipoprotein receptor)
- Map2k3 (mitogen-activated protein kinase kinase 3)
- Mical3 (microtubule associated monooxygenase, calponin and LIM domain containing 3)
- Mideas (mitotic deacetylase associated SANT domain protein)
- Nemp1 (nuclear envelope integral membrane protein 1)
- Nr1d1 (nuclear receptor subfamily 1, group D, member 1)
- Nr4a1 (nuclear receptor subfamily 4, group A, member 1)
- Parvb (parvin, beta)
- Pfkfb3 (6-phosphofructo-2-kinase/fructose-2,6-biphosphatase 3)
- Pim1 (Pim1, proto-oncogene, serine/threonine kinase)
- Plec (plectin)
- Ralgds (ral guanine nucleotide dissociation stimulator)
- Rara (retinoic acid receptor, alpha)
- Rassf5 (Ras association (RalGDS/AF-6) domain family member 5)
- Rgs9 (regulator of G-protein signaling 9)
- Sema4b (sema domain, immunoglobulin domain (Ig), transmembrane domain (TM) and short cytoplasmic domain, (semaphorin) 4B)
- Sh3bp2 (SH3-domain binding protein 2)
- Slc16a3 (solute carrier family 16 (monocarboxylic acid transporters), member 3)
- Slc37a1 (solute carrier family 37 (glycerol-3-phosphate transporter), member 1)
- Slc7a5 (solute carrier family 7 (cationic amino acid transporter, y+ system), member 5)
- Smad7 (SMAD family member 7)
- Snap47 (synaptosomal-associated protein, 47)
- Src (src proto-oncogene, non-receptor tyrosine kinase)
- Srcin1 (SRC kinase signaling inhibitor 1)
- Sub1 (SUB1 homolog, transcriptional regulator)
- Synj2 (synaptojanin 2)
- Tle3 (transducin-like enhancer of split 3)
- Tnfsf9 (tumor necrosis factor (ligand) superfamily, member 9)
- Trappc9 (trafficking protein particle complex 9)
- Ube2d3 (ubiquitin-conjugating enzyme E2D 3)
- Vgll4 (vestigial like family member 4)
- Xxylt1 (xyloside xylosyltransferase 1)
- Zfp36l1 (zinc finger protein 36, C3H type-like 1)

Transcription factor: Bhlhe40 (basic helix-loop-helix family, member e40)
